Gene list: PMC7614477-EMS174138-supplement-Supplementary Material.docx-9-HIVEP1 HIVEP1
Species: Homo sapiens
Database: Enrichr library Rummagene transcription factors
Study: PMC7614477
Set type: gene sets mined from supplementary tables of open-access papers
Resource: https://rummagene.com/

Genes (45):
- IFNG (interferon gamma)
- HS6ST3 (heparan sulfate 6-O-sulfotransferase 3)
- LAMA3 (laminin subunit alpha 3)
- KCNJ12 (potassium inwardly rectifying channel subfamily J member 12)
- HSD17B12 (hydroxysteroid 17-beta dehydrogenase 12)
- KCTD13 (potassium channel tetramerization domain containing 13)
- KIRREL1 (kirre like nephrin family adhesion molecule 1)
- IL5 (interleukin 5)
- IL15 (interleukin 15)
- IGLON5 (IgLON family member 5)
- IL10 (interleukin 10)
- IHH (Indian hedgehog signaling molecule)
- IL17A (interleukin 17A)
- IL7 (interleukin 7)
- IGF1 (insulin like growth factor 1)
- IL18 (interleukin 18)
- KLF7 (KLF transcription factor 7)
- IGSF9 (immunoglobulin superfamily member 9)
- KCNJ11 (potassium inwardly rectifying channel subfamily J member 11)
- ITIH4 (inter-alpha-trypsin inhibitor heavy chain 4)
- IL2 (interleukin 2)
- INO80E (INO80 complex subunit E)
- KIRREL2 (kirre like nephrin family adhesion molecule 2)
- IFNGR1 (interferon gamma receptor 1)
- KAT8 (lysine acetyltransferase 8)
- LAMA1 (laminin subunit alpha 1)
- KIRREL3 (kirre like nephrin family adhesion molecule 3)
- KLC1 (kinesin light chain 1)
- KCNK3 (potassium two pore domain channel subfamily K member 3)
- IL4 (interleukin 4)
- ICOS (inducible T cell costimulator)
- ICAM1 (intercellular adhesion molecule 1)
- LAMA4 (laminin subunit alpha 4)
- IL13 (interleukin 13)
- IGSF9B (immunoglobulin superfamily member 9B)
- LAMA2 (laminin subunit alpha 2)
- IL6 (interleukin 6)
- LAMA5 (laminin subunit alpha 5)
- KCTD15 (potassium channel tetramerization domain containing 15)
- KCNJ18 (potassium inwardly rectifying channel subfamily J member 18)
- KCNQ1 (potassium voltage-gated channel subfamily Q member 1)
- IL9 (interleukin 9)
- IRS1 (insulin receptor substrate 1)
- LEP (leptin)
- IL1B (interleukin 1 beta)
